microRNA set: Steroid hormone biosynthesis
Species: Mus musculus
Database: miEAA, KEGG mature

microRNAs (48):
- mmu-miR-881-3p
- mmu-miR-3097-3p
- mmu-miR-503-5p
- mmu-miR-329-3p
- mmu-miR-122-5p
- mmu-miR-343
- mmu-miR-5112
- mmu-miR-204-5p
- mmu-miR-142a-3p
- mmu-miR-467f
- mmu-miR-3961
- mmu-miR-26a-5p
- mmu-miR-582-3p
- mmu-miR-466i-3p
- mmu-miR-509-5p
- mmu-miR-544-5p
- mmu-miR-466l-3p
- mmu-miR-129-2-3p
- mmu-miR-669f-3p
- mmu-miR-410-3p
- mmu-miR-674-5p
- mmu-miR-466f-3p
- mmu-miR-883a-5p
- mmu-miR-344d-3p
- mmu-miR-1905
- mmu-miR-709
- mmu-miR-129-1-3p
- mmu-miR-320-3p
- mmu-miR-717
- mmu-miR-3087-3p
- mmu-miR-3082-5p
- mmu-miR-344e-3p
- mmu-miR-664-3p
- mmu-miR-3473d
- mmu-miR-3085-3p
- mmu-miR-362-3p
- mmu-miR-1894-5p
- mmu-miR-1264-3p
- mmu-miR-667-3p
- mmu-miR-139-5p
- mmu-miR-298-5p
- mmu-miR-741-3p
- mmu-miR-125a-3p
- mmu-miR-211-5p
- mmu-miR-3064-5p
- mmu-miR-3471
- mmu-miR-325-3p
- mmu-miR-1955-5p
